Organism: Homo sapiens
Source: Probes & Drugs

Targets (4):
- BACE1 (beta-secretase 1): biochemical pActivity 7.7; cellular pActivity 7.05
- BACE2 (beta-secretase 2): biochemical pActivity 5.44
- CTSD (cathepsin D): biochemical pActivity 5.16
- REN1: biochemical pActivity 4.68

Compound: CHEMBL576258
